absent jugum limitans
Mus musculus, Mouse Genome Informatics, Mammalian Phenotype annotations of single-gene genotypes

missing the bony ridge that, in rodents, runs paracoronally and divides the metopic (interfrontal) suture transversely into the anterior and posterior frontal sutures

Identifier: MP:0030370
Synonyms: absent jugum limitans olfacoriae
Parent terms: is a abnormal jugum limitans morphology

Genes whose perturbation gives this phenotype (2):
- Axin2 (axin 2): Axin2<tm1Wbm>/Axin2<tm1Wbm> PMID:15790973
- Fgfr3 (fibroblast growth factor receptor 3): Fgfr3<tm1.1(FGFR3*)Ytc>/Fgfr3<tm1.1(FGFR3*)Ytc> PMID:28230213; Fgfr3<tm1.1(FGFR3*)Ytc>/Fgfr3<+> PMID:28230213
